Cell type: Natural killer cell, Artery
Species: Mus musculus
Database: CellMarker 2.0
Cell Ontology: CL:0000623
Papers: Single-Cell RNA Sequencing Reveals the Temporal Diversity and Dynamics of Cardiac Immunity after Myocardial Infarction. Small methods 2022 (PMID 35023642)
Tissue: Artery
Condition: normal

Marker genes (3):
- Cd244a (CD244 molecule A): reported as Cd244; experiment (PMID 35023642)
- Klrd1 (killer cell lectin-like receptor, subfamily D, member 1): experiment (PMID 35023642)
- Klre1 (killer cell lectin-like receptor family E member 1): experiment (PMID 35023642)
